Organism: Homo sapiens
Source: ChEA3 tissue library, breast
Content: genes co-expressed with the factor in samples of this tissue

Co-expressed genes (300):
HELB, CCDC30, ALPK1, ZNF519, EFCAB6, ACOT11, CCDC148, CFAP69, TMEM182, FGF13, RP11-749H20.3, KLRD1, FRK, HTN1, TOGARAM2, ZSCAN30, CTCFL, CYB5R4, KCNV1, CHP2, WDPCP, CCDC122, ATP10B, TIGD1, INTU,
DELEC1, LDHAL6CP, IQCF3, GALR1, ATXN3, TBC1D32, SCART1, ANKRD36BP2, MCF2L2, MTO1, OPRM1, ASB3, LCLAT1, ADAM32, TCAF2, ERVW-1, CCDC125, GSG1, ALG11, POLR1HASP, ZNF280D, KPNA5, NOPCHAP1, RPAP2, TMEM212,
INO80C, FBXO15, ODF2L, OLA1P3, TMC2, AC008072.1, CTD-2311M21.2, CA5A, ZNF562, GADL1, RP11-74M13.4, MYLK3, ZNF670-ZNF695, CYB5R5, CCDC144A, EYS, ZNF471, SLFN12L, TMEM45A, ABRAXAS1, AP002962.1, UTS2B, STK33, SULT1B1, RPS6KA5,
PLEKHA5, MTRFR, B4GALNT2, TPH2, MIPOL1, ACSL6, TCTN1, ATP6V0A2, UNC80, EPPIN, CCDC169, WTIP, RP11-169L17.3, CYSLTR1, PCDHA4, RP11-153M7.3, CFLAR, ZNF445, CLNK, ORC4, GLIPR1L2, ACSM2B, GVQW1, ZNF233, ACSM2A,
TRMT9B, CYP3A5, RP11-646I6.3, ZNF440, SPATA6L, COL28A1, CRYBB2P1, MBD5, CLN5, ZKSCAN3, PARP15, TECRL, CAPS2, CDKL5, ZNF765, AL023806.1, ARHGAP15, ASPA, BLOC1S6, CYP46A1, TTC34, OR7D2, FAM241A, UGGT2, C2orf81,
TMEM236, FGGY, APOL4, PCDHGA8, XRCC2, PGBD2, ZNF383, DMAC2L, AL365202.1, UNC13C, OTOA, THAP6, DYNAP, RP11-455G16.1, MORC4, MAS1, ZNF891, RAD51D, FBXW12, PPP5D1P, FAM47E, LINC00680, RNF125, HSD17B2, ZNF793,
MPV17L, RP11-111M22.2, CSPG4P12, ANKRD44, ZNF429, ZFP14, FCRL5, PPIP5K2, PUS7L, ZNF506, SLC35E3, LHFPL5, SHPRH, KATNAL2, CHST12, HLA-DQA1, XKR9, ACBD7, IGFL4, SULT1C5P, SLC22A9, ZNF8, TEX9, DNAL1, MCTP2,
CCDC171, SHISA9, AGO3, ZNF430, RP11-10O17.1, ADCY2, CCDC90B, ROCK1P1, FSIP2, HLA-L, PXYLP1, ZNF37BP, DPY19L2P2, C4BPB, NPAP1, ATP9B, RP11-1016B18.1, FPGT-TNNI3K, FAM228B, ITPRID1, RP11-504P24.3, GABPB2, REL, KIR3DX1, MUC21,
CECR7, OPHN1, IFT22, ZNF493, ZNF480, MEIOC, SMAD2, SLC14A2, LRP2BP, MITD1, ZNF225, RGPD5, ASTN2, CENPC, ZNF154, CA5B, EFCAB5, AKR1B15, PATE4, ZNF268, ABCC9, CACNB4, SNX29P2, NPFFR1, DCDC1,
HINFP, EFHC1, RP11-308D16.2, ZNF850, SAG, RP5-1000K24.2, KIAA1328, TEX35, KLHL33, AP4S1, IGHVII-28-2, BCO2, NANOG, ST8SIA1, RP11-453N18.1, SZT2, ZNF780B, ANKRD20A19P, OR7E94P, MMS22L, C2orf92, DYDC2, ZNF844, ZNF37A, RASEF,
ZNF674, USP33, SCN3B, IDO2, C4orf36, RP11-307A17.2, SYCP1, ACSF3, TPM3P9, RP11-484L7.2, CMSS1, CHST6, ADGRD1, SLC7A14, WFDC11, HYKK, EFCAB3, CORIN, TPTE2P2, HTRA4, FAM153B, NEDD4, GTF2IRD2, NPIPB4, SLC4A5,
AL354822.1, SPEF2, CFAP221, ZNF826P, ZNF124, FTO, GOLGA6L22, ZNF347, ADAMTSL3, ZNF665, ANXA13, DRC8, C8orf34, ANKLE1, SERPINA10, ZBP1, FBXL2, ZC3H11D, LINC02898, MORN3, LRIG2, FBXO48, ABCA9, ZP2, ZNF470

Transcription factor: POU5F2 (POU domain class 5, transcription factor 2)
